Organism: Homo sapiens
Source: Gene Ontology annotations
Aspect: biological process
Evidence codes: IDA direct assay; IEA electronic annotation; TAS traceable author statement

Genes annotated directly (2):
- SLC7A5 (solute carrier family 7 member 5): involved in, IDA PMID:30867591; IEA
- SLC36A4 (solute carrier family 36 member 4): involved in, TAS

GO term: L-tryptophan transmembrane transport
The directed movement of L-tryptophan across a membrane.
Identifier: GO:1904556
Parent terms: is a tryptophan transport; is a L-alpha-amino acid transmembrane transport
